# regulation of defense response to virus

Organism: Bos taurus
Source: Gene Ontology annotations
Aspect: biological process
Evidence codes: IBA biological aspect of ancestor; IEA electronic annotation; ISS sequence or structural similarity

Any process that modulates the frequency, rate or extent of the antiviral response of a cell or organism.

Genes annotated directly (3):
- ELMOD2 (ELMO domain containing 2): involved in, ISS; IBA; IEA
- HERC5 (HECT and RLD domain containing E3 ubiquitin protein ligase 5): involved in, IEA
- TRAF3 (TNF receptor associated factor 3): involved in, IEA

Further genes annotated to more specific terms (29):
MAVS, TRAF3IP2, RNF26, SELENOK, PARP9, IL12RB1, P59761, C1QBP, PTPN22, PYCARD, STING1, ITCH, PPM1B, MMP12, TRIM6, IL12B, PQBP1, ZC3H12A, IFT54, HSP90AA1, IL23A, ZDHHC1, IL23R, CGAS, SIN3A,
DTX3L, MUL1, IFNLR1, TARBP2

Identifier: GO:0050688
Synonyms: regulation of antiviral response
Parent terms: is a regulation of response to biotic stimulus; is a regulation of defense response; is a regulation of response to external stimulus
Regulates: regulates defense response to virus
Child terms with annotated genes: negative regulation of defense response to virus (7); regulation of defense response to virus by host (24)
